Organism: Homo sapiens
Source: Orphanet rare diseases and associated genes

Associated genes (6):
- TNNI2 (troponin I2, fast skeletal type): disease-causing germline mutation(s), PMID:23401156
- TNNT3 (troponin T3, fast skeletal type): disease-causing germline mutation(s), PMID:23401156
- MYH3 (myosin heavy chain 3): disease-causing germline mutation(s), PMID:23401156
- TPM2 (tropomyosin 2): disease-causing germline mutation(s), PMID:23401156
- NALCN (sodium leak channel, non-selective): disease-causing germline mutation(s), PMID:25683120
- MYBPC1 (myosin binding protein C1): disease-causing germline mutation(s), PMID:20045868

Disease: Distal arthrogryposis type 1
A form of arthrogryposis characterized by contractures of the distal regions of the hands and feet in the absence of a primary neurological and/or muscle disease affecting limb function. Facial involvement is limited to a small mouth and impaired mouth opening. No additional anomalies are reported.
Identifier: ORPHA:1146
Parent terms: is a Multiple congenital anomalies/dysmorphic syndrome without intellectual disability; is a Distal arthrogryposis; is a Neurological muscular channelopathy due to a genetic sodium channel defect; is a Genetic multiple congenital anomalies/dysmorphic syndrome without intellectual disability
